Organism: Homo sapiens
Source: DGIdb

Targets (9):
- CHRM1 (cholinergic receptor muscarinic 1): TEND, TdgClinicalTrial
- CHRM5 (cholinergic receptor muscarinic 5): TEND, TTD, TdgClinicalTrial
- CHRM2 (cholinergic receptor muscarinic 2): TEND, TdgClinicalTrial
- CYP2C9 (cytochrome P450 family 2 subfamily C member 9): DTC
- CYP1A2 (cytochrome P450 family 1 subfamily A member 2): DTC
- CHRM4 (cholinergic receptor muscarinic 4): TEND, TdgClinicalTrial
- CYP3A4 (cytochrome P450 family 3 subfamily A member 4): DTC
- CYP2C19 (cytochrome P450 family 2 subfamily C member 19): DTC
- CHRM3 (cholinergic receptor muscarinic 3): TEND, TdgClinicalTrial

Compound: METHYLHOMATROPINE
